Organism: Mus musculus
Source: Gene Ontology annotations
Aspect: biological process
Evidence codes: IBA biological aspect of ancestor; IC inferred by curator; IDA direct assay; IEA electronic annotation; IGI genetic interaction; IMP mutant phenotype; ISO sequence orthology; ISS sequence or structural similarity; NAS non-traceable author statement; TAS traceable author statement

Genes annotated directly (16):
- Aldh8a1 (aldehyde dehydrogenase 8 family, member A1): involved in, ISS; IBA; IEA; ISO
- Cyp2c55 (cytochrome P450, family 2, subfamily c, polypeptide 55): involved in, IEA; ISO
- Aldh1a3 (aldehyde dehydrogenase family 1, subfamily A3): acts upstream of or within, IGI with Aldh1a1 (occurs in optic cup) PMID:16207763; IGI with Aldh1a1 (occurs in cornea epithelium) PMID:16207763; IGI with Aldh1a1 (occurs in neural retinal epithelium) PMID:16207763; IMP (occurs in cornea epithelium) PMID:16207763; 4 more | involved in, IEA; ISO
- Adh6a (alcohol dehydrogenase 6A (class V)): involved in, IBA
- Cyp26a1 (cytochrome P450, family 26, subfamily a, polypeptide 1): acts upstream of or within, IMP (occurs in retina) PMID:15531370 | involved in, IDA PMID:9250660; IDA PMID:9442090; ISO
- Adh1 (alcohol dehydrogenase 1 (class I)): acts upstream of or within, IMP PMID:10358022; IMP PMID:12851412; IGI with Rbp1 (occurs in liver) PMID:15193143; IMP (occurs in liver) PMID:15193143 | involved in, IBA
- Cyp2s1 (cytochrome P450, family 2, subfamily s, polypeptide 1): involved in, IEA; ISO
- Adh7 (alcohol dehydrogenase 7 (class IV), mu or sigma polypeptide): acts upstream of or within, IMP PMID:10358022; IMP PMID:10402668 | involved in, IBA
- Bco2 (beta-carotene oxygenase 2): involved in, NAS PMID:11278918
- Crabp2: acts upstream of or within, IDA PMID:9826179
- Aldh1a2 (aldehyde dehydrogenase family 1, subfamily A2): acts upstream of or within, IMP PMID:14623241; IMP (occurs in surface ectoderm) PMID:16368932; IMP (occurs in future prosencephalon) PMID:16368932; IDA PMID:8797830 | involved in, ISO; IEA
- Adh6b (alcohol dehydrogenase 6B (class V)): involved in, IBA
- Lcn5 (lipocalin 5): acts upstream of or within, TAS PMID:10936050
- Rbp1 (retinol binding protein 1, cellular): acts upstream of or within, IGI with Adh1 (occurs in liver) PMID:15193143; IMP (occurs in liver) PMID:15193143
- Aldh1a1 (aldehyde dehydrogenase family 1, subfamily A1): acts upstream of or within, IDA PMID:10191271; IMP PMID:12808103; IMP PMID:12851412; IGI with Aldh1a3 (occurs in optic cup) PMID:16207763; 3 more
- Cyp26b1 (cytochrome P450, family 26, subfamily b, polypeptide 1): acts upstream of or within, IC PMID:15030763 | involved in, ISS; IEA; ISO

Genes annotated directly: involved in, ISO (16):
- Cyp3a11 (cytochrome P450, family 3, subfamily a, polypeptide 11)
- Cyp2c66 (cytochrome P450, family 2, subfamily c, polypeptide 66)
- Cyp2c68 (cytochrome P450, family 2, subfamily c, polypeptide 68)
- Cyp2c40 (cytochrome P450, family 2, subfamily c, polypeptide 40)
- Cyp2c67 (cytochrome P450, family 2, subfamily c, polypeptide 67)
- Rdh16 (retinol dehydrogenase 16)
- Rdh19 (retinol dehydrogenase 19)
- Cyp2c65 (cytochrome P450, family 2, subfamily c, polypeptide 65)
- Cyp3a16 (cytochrome P450, family 3, subfamily a, polypeptide 16)
- Cyp2c69 (cytochrome P450, family 2, subfamily c, polypeptide 69)
- Rdh16f2 (RDH16 family member 2)
- Cyp3a44 (cytochrome P450, family 3, subfamily a, polypeptide 44)
- Rdh1 (retinol dehydrogenase 1 (all trans))
- Cyp2c54 (cytochrome P450, family 2, subfamily c, polypeptide 54)
- Cyp3a41a (cytochrome P450, family 3, subfamily a, polypeptide 41A)
- Rdh9 (retinol dehydrogenase 9)

Shown not to apply (1):
- Aldh1a7 (aldehyde dehydrogenase family 1, subfamily A7)

Further genes annotated to more specific terms (8):
- Aox1 (aldehyde oxidase 1)
- Cyp1a1 (cytochrome P450, family 1, subfamily a, polypeptide 1)
- Dhrs9 (dehydrogenase/reductase 9)
- Rdh10 (retinol dehydrogenase 10 (all-trans))
- Dhrs3 (dehydrogenase/reductase 3)
- Cyp26c1 (cytochrome P450, family 26, subfamily c, polypeptide 1)
- Aldh1a7 (aldehyde dehydrogenase family 1, subfamily A7)
- Cyp2w1 (cytochrome P450, family 2, subfamily w, polypeptide 1)

GO term: retinoic acid metabolic process
The chemical reactions and pathways involving retinoic acid, one of the three components that makes up vitamin A.
Identifier: GO:0042573
Synonyms: retinoic acid metabolism; vitamin A1 acid metabolic process; vitamin A1 acid metabolism
Parent terms: is a retinoid metabolic process; is a monocarboxylic acid metabolic process; is a hormone metabolic process
Child terms with annotated genes: retinoic acid biosynthetic process (13); retinoic acid catabolic process (4); 9-cis-retinoic acid metabolic process (9)
